Therapeutic Target Database, patented-recorded target

Drugs by highest clinical status
Patented: Peptide analog 37 (inhibitor); Peptide analog 38 (inhibitor); Peptide analog 36 (inhibitor); Peptide analog 21 (inhibitor); Peptide analog 23 (inhibitor)

Function: The proteasome has an ATP-dependent proteolytic activity. This subunit is involved in antigen processing to generate class I binding peptides. The proteasome is a multicatalytic proteinase complex which is characterized by its ability to cleave peptides with Arg, Phe, Tyr, Leu, and Glu adjacent to the leaving group at neutral or slightly basic pH.
EC number: EC 3.4.25.1
Class: Peptidase
Synonyms: Proteasome subunit beta-2i; Proteasome subunit beta type-10; Proteasome MECl-1; Multicatalytic endopeptidase complex subunit MECl-1; Macropain subunit MECl-1; MECL1; Low molecular mass protein 10; LMP10
Gene: PSMB10
Target: Proteasome beta-10 (PS beta-10)
